# proliferationdifferentiation

Organism: Homo sapiens
Source: Harmonizome dataset GeneRIF Biological Term Annotations
Set type: biological term
Association: gene-biological term associations from literature-supported statements describing functions of genes
Measurement: association by literature curation

Genes (14):
- BIRC5 (baculoviral IAP repeat containing 5)
- F13A1 (coagulation factor XIII A chain)
- GMNN (geminin DNA replication inhibitor)
- IRF6 (interferon regulatory factor 6)
- IRS4 (insulin receptor substrate 4)
- KLF9 (KLF transcription factor 9)
- MAPK14 (mitogen-activated protein kinase 14)
- MCIDAS (multiciliate differentiation and DNA synthesis associated cell cycle protein)
- PDLIM7 (PDZ and LIM domain 7)
- PRKG1 (protein kinase cGMP-dependent 1)
- PTGS2 (prostaglandin-endoperoxide synthase 2)
- REXO1 (RNA exonuclease 1 homolog)
- SFN (stratifin)
- TRAF4 (TNF receptor associated factor 4)
